# GABPA 29892750 ChIP-Seq EML Mouse BoneMarrow

Organism: Mus musculus
Source: Enrichr library ChEA 2022
Set type: target genes near binding peaks of a transcription factor in ChIP experiments
Resource: https://maayanlab.cloud/chea3/

Genes (246):
Gtf2a2, Cdc6, Gtf3c3, Pef1, Cystm1, Ddx20, Syt14, Clec1b, Mkks, Cnot10, Nudt12, Zscan25, Prpf4b, Psph, Unc5c, Ruvbl1, Trim11, Itpkb, Rap2c, Rps8, Brd7, Rbm34, Anapc15, Nasp, Them5,
Lrriq4, Ppp2r5d, Vps39, Ing1, Cwc22, Kif22, Mettl4, Eif4e, Triap1, Dzip3, Dnlz, Lrch2, Snf8, Nlk, Rnase6, Ccnk, Mrpl33, Dmtn, Trpm7, Aamdc, Tti2, Tmem101, Rcan2, Ssb, Tbc1d10b,
Dek, Tnpo3, Nipbl, Psmd7, Pgam5, Prr12, Cops7a, Ddx21, Vps29, Hpdl, Slamf1, Blm, Wdr24, Cox17, Ap1m1, Abcf2, Cdc37, Pafah1b2, Golga3, Champ1, Zranb2, Vti1a, Ift88, Triobp, Suco,
Sptan1, Stox1, Uvrag, Cd72, Mpz, Xiap, Wdfy2, Adat1, Rnf167, Plcd1, Rps29, Slc9a8, Cflar, Tmem242, Bsg, Pabpc4, Arcn1, Clasp1, Pcsk6, Dysf, E2f2, Gadd45b, Colgalt1, Iqce, Usp36,
Slc25a3, Creb3l4, Rnf20, Septin7, Zbtb9, Rapgef6, Adamts10, Tenm3, Dcakd, Hsd17b12, Hnrnpul1, Rpl30, Lrrc43, Cldn12, Psmc2, Chfr, Mrpl48, Ppp1r11, Nup35, Sart1, Las1l, Zfp64, Tnrc6a, Anapc5, Stk38l,
Ssx2ip, Patl1, Me1, Cpt1c, Mcm3, Ric8b, Zbtb43, Necap1, Sh3kbp1, Hilpda, Ing3, Abhd13, Nol12, Nfxl1, Urm1, Mrpl28, Spg11, Katna1, Fig4, Nek9, Atg16l1, Gba2, Ppp2r3c, Six6, Stx16,
Immt, Tomm22, Nol7, Prpf19, Txndc12, Dot1l, Arl15, Gtf2ird2, Itgb3bp, Samsn1, Timm13, Hykk, Podxl, Orc2, Ssbp1, Pik3c3, Rnaseh2b, Prpf18, Nme7, Pcbp1, Gtf2h2, Kcnk10, Ino80c, Tmx3, Rplp2,
Rp9, Fzd10, Fbxw9, Zcchc7, N4bp2l2, Mtmr4, Rfx3, Atp6v1e1, Rpa2, Bcl7b, Akirin2, Lrrc46, Gins1, Tmem164, Gdi2, Bag6, Nr2f6, Rpl32, Ppp1r16a, Ctnna3, Tmem33, Eya3, Ddx47, Tyw1, Mettl14,
Vps37b, Ovca2, Nom1, Trmo, Ywhag, Nrg1, Slitrk4, Shmt1, Tnc, Aqp3, Rmnd1, Amd1, Mcl1, Rcn3, Mrpl30, Rad54l2, Ptchd4, Echs1, Dnajc12, Zbtb45, Mtg1, Csnk1g3, Cradd, Sec24c, Snrnp70,
Polr2h, Clasrp, Cltc, Hexim2, Rpl41, Krtap3-2, Glra1, Col27a1, Ncoa4, Prkrip1, Mex3c, Eif3k, Ltv1, Awat2, Ube2e3, Med18, Ppp1r12c, Slc25a38, Kctd5, Tor1aip1, Mrpl20

Study: PMID:29892750
